Organism: Mus musculus
Source: Mouse Genome Informatics, Mammalian Phenotype annotations of single-gene genotypes

Genes whose perturbation gives this phenotype (9):
- Aars1 (alanyl-tRNA synthetase 1): Aars1<sti>/Aars1<tm1Slac> PMID:25422440
- Atpaf1 (ATP synthase mitochondrial F1 complex assembly factor 1): Atpaf1<em1Cya>/Atpaf1<em1Cya> PMID:34375736
- Cmtm3 (CKLF-like MARVEL transmembrane domain containing 3): Cmtm3<em1Wlh>/Cmtm3<em1Wlh> PMID:37229825
- Dnm1l (dynamin 1-like): Dnm1l<Py>/Dnm1l<+> PMID:20585624
- Micu2 (mitochondrial calcium uptake 2): Micu2<Gt(OST409343)Lex>/Micu2<Gt(OST409343)Lex> PMID:29073106
- Pnpla2 (patatin-like phospholipase domain containing 2): Pnpla2<tm1Rze>/Pnpla2<tm1Rze> PMID:21857651
- Ppargc1b (peroxisome proliferative activated receptor, gamma, coactivator 1 beta): Ppargc1b<tm1.1Avp>/Ppargc1b<tm1.1Avp> PMID:17090215
- Pptc7 (PTC7 protein phosphatase homolog): Pptc7<em1Pagd>/Pptc7<em1Pagd> PMID:31324765; Pptc7<em2Pagd>/Pptc7<em2Pagd> PMID:31324765
- Tecrl (trans-2,3-enoyl-CoA reductase-like): Tecrl<em1Bcgen>/Tecrl<em1Bcgen> PMID:35577932

Further genes annotated to more specific terms (6):
Chchd10, Dguok, Mto1, Pten, Sucla2, Tk2

Phenotype: abnormal myocardial fiber mitochondrial morphology
any structural anomaly of the semiautonomous, self replicating organelles in myocardial fibers
Identifier: MP:0014343
Synonyms: abnormal adult cardiomyocyte mitochondria morphology; abnormal adult cardiomyocyte mitochondrial morphology; abnormal cardiac muscle cell mitochondrion morphology; abnormal myocardial cell mitochondrial morphology; abnormal myocardial fibre mitochondrial morphology
Parent terms: is a abnormal myocardial fiber morphology; is a abnormal muscle fiber mitochondrial morphology
Child terms with annotated genes: decreased myocardial fiber mitochondrial DNA content (5); increased myocardial fiber mitochondrial DNA content (1)
